vascular endothelial cell proliferation
Bos taurus, Gene Ontology annotations

The multiplication or reproduction of blood vessel endothelial cells, resulting in the expansion of a cell population.

Identifier: GO:0101023
Parent terms: is a endothelial cell proliferation
Aspect: biological process
Evidence codes: IBA biological aspect of ancestor

Genes annotated directly (1):
- TGFBR1 (transforming growth factor beta receptor 1): involved in, IBA
